# PDE5A

Organism: Homo sapiens
Source: miEAA, miRTarBase mature

microRNAs (12):
- hsa-miR-335-5p
- hsa-miR-548aa
- hsa-miR-548ac
- hsa-miR-548ap-3p
- hsa-miR-548bb-3p
- hsa-miR-548d-3p
- hsa-miR-548h-3p
- hsa-miR-548t-3p
- hsa-miR-548z
- hsa-miR-5692a
- hsa-miR-570-3p
- hsa-miR-944
